Compound: tacrine
Species: Mus musculus
Database: DrugCentral

Targets (4):
- Ache (acetylcholinesterase): pKd 7.74; enzyme
- Bche (butyrylcholinesterase): pIC50 7.2; enzyme
- Chrm1 (cholinergic receptor, muscarinic 1, CNS): pIC50 5.7; gpcr
- Chrm2 (cholinergic receptor, muscarinic 2, cardiac): pKi 6.66; gpcr
